Organism: Macaca mulatta
Source: Gene Ontology annotations
Aspect: biological process
Evidence codes: IBA biological aspect of ancestor

Genes annotated directly (1):
- TDRD3 (tudor domain containing 3): involved in, IBA

GO term: siRNA-mediated heterochromatin formation
The formation of heterochromatin into a heterochromatin domain by a process mediated by a small interfering siRNA.
Identifier: GO:0141194
Parent terms: is a regulatory ncRNA-mediated heterochromatin formation
